Factor: DEK (DEK proto-oncogene) (part 2 of 2)
Species: Homo sapiens
Database: GTRD 20.06
Method: at least one ChIP-seq meta-cluster of the factor in the promoter, -1000 to +100 bp from the transcription start site

Bound genes, continued:
ENSG00000280367, PIK3R1, PSMB1, SLC29A3, GADD45A, SMG1, UBE2O, MCF2L2, DGAT2, WDR83, ARFGEF2, PDXP-DT, MTPN, ARPC3, LSM5, LINC00612, NPIPB2, ENSG00000273654, RABGEF1, SSR1, TEX22, RPL37, ATG16L1, H1-10, SCAI,
UGGT1, PCLAF, MAN2A2, CSMD3, ZFHX2, ARHGAP4, SACK1F, COX6A1, RNF216P1, CCNK, ARL2, NAPRT, ENSG00000253695, INKA2, HARS1, PLEKHH1, HIPK3, AC023790.2, NOP10, RCN2, LRSAM1, AC080129.1, VILL, ZC3H12A, GSN-AS1,
CYB561A3, COX7A2L, CZIB, VPS13D, MED22, AC245014.1, MRPS31P5, ENSG00000158747, CHPF2, SNRNP40, CLCF1, CCDC146, XYLT1, AC015795.1, LINC02987, CHEK1, E2F2, WDR53, CAD, RN7SL521P, COPS7B, EXTL3, GSE1, IGF2R, TCP11L1,
TSPAN17, ZNF155, RAB30, MTAP, SLC7A6OS, SSU72, FOS, RPS20, ENSG00000267322, TOR4A, MYO9A, ZNF581, RNF166, IST1, EFNA3, UBE2F, MFAP1, ARMC1, RHEB, TBL1XR1, LOC122526780, VWA5B2, NUP188, ZFP42, RNU4-63P,
DOC2A, ENSG00000275038, CNPPD1, MAML2, RSU1, CAMTA2, LOC105371240, AP001107.3, DNAJB13, AC009509.2, CAB39, RN7SL2, PMPCA, B9D1, PSMD7, LOC124900275, CAGE1, STAU1, RMDN3, ADAM9, AC074050.2, EFCAB7, TCEA1, PKD2L2, VPS37B,
ANXA2R-AS1, AC116025.2, TCEA2, PBX1, ENSG00000215447, PARL, GSTCD, CLSTN3, ZC3H11A, ARHGEF2, HMGB1, ATF1, UTP23, UBE2Q1, ENSG00000257489, ABT1, GPR107, TMSB4XP4, Metazoa_SRP, INSYN2B, CENPQ, GRID1-AS2, C22orf23, ENSG00000283142, MIR4289,
ENSG00000255432, ZGRF1, TRIM15, NR1H2, LOC124904411, DRC4, LOC105372165, BLTP2, SCAP, PRMT7, TRA2B, POLR3F, EMSY, POLQ, ENSG00000254699, LINC02870, RCC2-AS1, DNAJC18, GFM2, GATA6, MARCHF6, BRF2, JUN, CENATAC, RELB,
CALM1, RNF115, MIR3613, PIPOX, THAP10, TMEM248, DDX55, ARNT, BLOC1S1, PITX3, CASP7, SGTA, INTS7, SLC22A20P, RNH1, PRSS21, RFX1, ANKRD40, ELOVL1, ENSG00000181222, RIMOC1, JMJD1C, ENSG00000258881, B4GAT1-DT, UBXN6,
C19orf44, EBAG9, RPS10-NUDT3, H4C4, DERL1, STYK1, RPP40, IBA57, RBM28, ZNF503, STPG1, MIR5695, ST3GAL1, TRNAU1AP, NACC1, ENSG00000262001, EIF4E2, DDX19A-DT, EME1, NEK2-DT, KCTD2, MAMDC4, BDKRB2, PPP1R21, PGLS,
FAM131A, LTBP3, HAT1, CCNT1, PER2, JTB-DT, SEMA3B, ABCD4, RAB13, RABAC1, SGMS1, DOCK4, AC064807.3, RTN4, AC020659.2, ENSG00000244619, ETNK1-DT, VPS51, SMARCD1, PSMC5, NR4A1, ZSCAN16-AS1, PSMC3IP, DPYSL2, RABGGTB,
VIM, ENSG00000256514, LRRC47, RUSF1, H2AC21, ENSG00000232909, ZNF286A, LINC01128, HELQ, NDUFV1, ZNF112, RPL18, VAC14, SLC4A2, LTN1, FRMD6-AS1, RC3H1-DT, TENM4, CCDC124, UNC13D, CHMP7, CEBPZ, RNFT2, DAB2, YDJC,
CWC25, IPO9-AS1, C4orf46, TRPT1, COG7, RAB18, SLC71A1, ENSG00000224157, HSPA6, RNA5SP456, ADAT3, TRIP11, ACTG1, SAMD4B, MTMR2, WDR47, E2F6, NARF, GNAS, FBXL2, FCF1, DNAAF4, RPS6P17, BBC3, SPRYD3,
GARNL3, ITGA9, SGPL1, AL031432.3, TMEM41B, MROH1, BLOC1S6, BUB1B, ZFP37, UROD, WRAP53, HNF4A-AS1, DNAJC14, AC129492.2, NAE1, AKNAD1, RAD18, TSR1, RPS7, CRELD1, TRUB1, CHMP2A, NFIA, LINC03146, MDC1,
RBM17, AC125613.1, ENSG00000257808, NOL8, AL162171.1, KRABD2, FAM187A, RGS20, ENDOG, BANF1, PADI2, ENSG00000271040, RIPK2, YWHAQ, ITGA7, FTL, SDHAP2, PFDN5, ENSG00000230866, AC006238.1, CTXN2, ENSG00000262633, NNT, TYW1, CIDECP1,
MRPL12, TUT1, SLC30A9, MRPL36, MARCHF5, PRKAB2, FAM76B, LOC124904795, LRP4, ITFG2-AS1, LLPH, PNISR, HOXC13, KLHL12, TOX, MRPL49, Z99943.1, PTPN21, ENSG00000235354, HAUS5, ENSG00000228293, BRD8, ENSG00000004866, PHB2, TBL1X,
AARSD1, ENSG00000229204, ZNF212, DUSP12, LOC105370532, FAM193A, LINC02168, TMED2, MORF4L1, NUP155, PREX1, ANP32A, GTF2H4, MYO18A, SENP1, AL645608.8, XYLB, GSK3B, ATE1, POFUT2, TSPAN6, OSBPL7, SUB1, ZDHHC24, BCAR1,
BCL2L1, CDIPTOSP, EEF1AKMT2, ENSG00000248884, JKAMP, GPD1, DENND4C, SDHAF3, UBE2D3, FAM162A, KRT8, RPL38, RNF40, ENSG00000215154, ENSG00000214145, MRTO4, NDUFB10, PIH1D1, MAPK6-DT, PIGC, SRRM5, ALPL, TMEM234, PTPRH, NPRL3,
HLA-DMA, ID2, TACC1, HTR5A, PDF, ENSG00000224032, GNAT1, ICMT, NSG2, RDH5, RXFP4, ENSG00000197182, LMTK2, ENSG00000279119, GDF5, LOC124901582, ENSG00000223458, CHST12, MEX3A, ENSG00000269038, AL139384.2, SPAG1, CYB561D1, DLGAP4, MTIF2,
EIF1AD, SRGAP1, CNOT12, PLXDC1, CORO2A, ROPN1L, WDR38, IKZF4, ENSG00000229421, MAP2K6, ZNF674-AS1, SLC25A46, PPIP5K2, FMO5, AUP1, COL12A1, H3C12, AL020996.1, LOC101927822, ZNHIT2, PSCA, TNNT1, ENSG00000275386, ENSG00000267174, IPPK,
LRWD1, MFN1, ENSG00000267332, EEFSEC, ENSG00000111780, TTC7A, ZXDB, PDRG1, RBM33-DT, TIMM44, DOCK6, AMPD3, TMEM167B, PREPL, CFAP410, ENSG00000273154, HNRNPR, LSG1, MED13, CKS1B, PCSK1, TAS1R1, PCCA, ZC3H7A, ENSG00000260420,
TRIM37, SERBP1, TMBIM6, DHFR, CCNJL, BCAR3, CRYGS, KCTD15, CNTN2, NME1-NME2, SNAPC2, GUSBP11, H3P41, USP8, CIB4, ENSG00000229766, ZNF675, TRAPPC9, RND3, RAC3, AHCY, P3H4, RPL6, ZSCAN2, AKIRIN1,
SLC52A2, AMN1, CD2BP2, NEDD8-MDP1, RN7SL444P, NUB1, NUDT1, RPS15AP11, RETSAT, GMEB2, GALNT9, RAB8A, PPP1R12C, TDRD10, CDC50A, ZBED6, JMJD7-PLA2G4B, CDK17, VPS13C, NUP54, SERINC4, IRF2BP1, DCTPP1, ANAPC16, MRPL58,
RUSC1-AS1, SLC25A14, GTF2H3, ALDOC, POP4, AC242426.3, IKBKB, ZNF622, ENSG00000271361, ANGEL1, TOB1, CIT, PPIF, MPC2, LAMTOR5, SLC43A1, DUSP11, RBL2, MALAT1, ENSG00000214439, PRPF31, TXNDC9, CCT6B, TSGA10, ENSG00000250195,
R3HCC1, AC093249.2, MED26, PTGER4, TNC, ISLR2, ABCA17P, KPNB1-DT, PAPSS1, FBXW9, RGS5, A1BG, LNCATV, TTLL13, VGF, TMC1, MRPL34, PIGL, ZNF324, RPL39L, LOC124900268, NCOA4, PPP2R3B, FRAT1, CRTC2,
HIC1, THBS3, NKAPP1, SF3B4, ZNF638, MAP1LC3B, H4C5, FBXO46, HNRNPD, AP001107.5, EIF2A, ENSG00000262099, GMNN, LSM14A, NUDCD2, AL121672.1, IL6R, NAF1, MIR3922, SDAD1, AL359710.1, LNCTAM34A, CCDC3, ATAD3B, Y_RNA,
ATP6V1G2, ENSG00000255790, ASIC1, KANTR, OCSTAMP, GAS6, H2AZ2-DT, ADIPOR1, TEP1, WDR74, ZCRB1, ENSG00000234678, IGF2BP3, MRPL50, MNAT1, TMEM135, CTPS2, LOC100128770, MAST1, AC115102.1, SLC49A4, DCP1A, LRRC23, ENSG00000260774, AC087749.2,
RABGGTA, ACKR2, ARHGAP26, ENSG00000225880, C14orf93, AC021594.2, CIAPIN1, FRMD6, TERF2, PCM1, SAR1B, ZNF451, MTDH, POLL, ENSG00000228274, AC092720.1, WSCD1, ZNF34, KIAA0513, ATXN1L, SRSF5, NR2C2, DNAJC11, PDZD11, PRPF18,
TSKU-AS1, LOC100288637, RNF26, ENSG00000159216, RAD23A, FMO4, PRR7, ETF1, AANAT, GSK3B-DT, ENSG00000242337, AC079305.1, FBXL12, LRRC8D, NUDT9, ENSG00000270761, LINC00910, UBOX5, SMIM29-AS1, GPX1, THTPA, MT-TL1, APRT, ZNF668, DCAF8,
RNU6-559P, NIP7, UPF3A, TLK2, CMTM3, GRAMD2A, SLC35A3, DHX33, B4GAT1, RAB35-AS1, ENSG00000257818, ATP8B4, RNU6-678P, SNHG7, DPH5, ENSG00000260209, TOB1-AS1, TTC33, AP003031.1, POLR1F, TOR1AIP1, MED23, GALM, CD34, RPL13A,
FAM156A, GRIK4, AP000781.1, GLI4, HDAC10, SLC38A5, STOML1, TFAP2A, LIFR, TKFC, PHKG2, ENSG00000231856, CLIP1, ENSG00000267980, SERPINE1, AVPI1, CILK1, PRANCR, ENSG00000261220, TAX1BP3, ETFDH, MIS18BP1, DDX18, INTS13, TAF8,
A2M-AS1, RPL10P15, PIGO-AS1, ZNF503-AS2, PACSIN2, MIR548AW, MIR762HG, AC040914.1, PLK4, ENSG00000264488, CNST, TRPM7, NSUN6, UBB, MTFR1L, SNX17, ENSG00000231770, TMEM60, APMAP, RMP24, ZBTB20, ENSG00000232788, NDUFA12, GNB2, DSEL-AS1,
AREL1, DNASE1, DRAM2, HSPBP1, PSMD6, KLHL22, RPS3, EML2, PPM1J, S100A3, EXOC5, RPS15, KCNK5, TOMM20L, ENSG00000259347, MARK4, ZDHHC6, ADPRS, TP53BP2, TNIP1, TRIB1, RPL36A, LINC01251, TM2D3, GALNT12,
UTP6, ENSG00000230955, CLK3, ENSG00000227775, ENSG00000111850, RN7SL832P, GBA1, EIF4A1, ZNF646, LOC93429, MIPEP, RN7SL784P, ZNF554, HEATR5A-DT, SPART, TMC4, AOC2, REV3L, SPAG5, WDR73, SMAD4, ENSG00000141979, RILP, HLX, WSB2,
QRICH1, REX1BD, EIF5B, CCT8, TTLL6, ACSL3, USP3, TNS1, ENSG00000224897, CDADC1, AC091062.1, RPEL1, SDC1, IFT80, DECR1, SNRPA, RPL11, IMP3, JADE2, CYSRT1, FAAP20, KRT34, MAF1, LINC02268, CRACR2B,
AL031665.2, AC104365.3, AC018653.1, C1orf159, SLC35A5, ENSG00000230530, AC090826.2, MIDEAS, DDX3P2, ENSG00000273004, PTPRF, EIF2S3, KLC4, GATAD2B, TMSB10, COPS5, SNRNP25, TBC1D2B, H3C10, ELAPOR1, ENSG00000273189, CNTRL, CEP152, G6PC3, LOC105370777,
TSKU, E2F4, PABPC1, NORAD, JRKL, ENSG00000253445, GAPT, TRIM29, SDHB, POLG2, CLASP1, CMTR1, ENSG00000280362, LINC01569, ENTREP3, MTA1, MAPK8, SRP14-DT, ZNF350, LINC00240, ITPR1-DT, HOXC13-AS, SMAD3, MYO18B, TTLL9,
TMEM106C, PSMB4, USPL1, CLN8, PSMC2, DYNLT2B, LINC01637, MRPL28, CREG1, BCDIN3D, HECTD2, RAD51, ENSG00000258665, HM13-IT1, ZNF778, KIAA1671, ENSG00000250299, GPNMB, VAMP4, ENSG00000227959, NOSIP, UBP1, MON1A, RBM3, OPTN,
PRPF8, HECTD4, TMEM253, PDGFA, ZNF425, SMC4, LOC124900372, DOLPP1, MDP1, ENSG00000277583, C1QTNF1, NPLOC4, AL034428.1, FKTN-AS1, ICMT-DT, ZNF383, LINC00467, IRGQ, AC233992.3, ZKSCAN4, ANP32B, SLC27A3, ENSG00000154874, Vault-3, DNAJC4,
TRMT44, IRF3, PSME3, AC005332.4, TMEM179B, AAAS, ENSG00000180385, BPHL, TAF15, MPND, MYO1D, ENSG00000258620, SPNS1, TBC1D16, NRTN, LOC101929488, SLC67A1, ELAVL1, PDE8A, PPP6R3, ANKRD23, ENSG00000240328, ENSG00000223734, BANP, ENSG00000232104,
FAM117A, MRPS12, RPL23AP79, BLM, LOC105376892, NXF1, B3GNT9, P2RX6, PHF21A, FOXL1, AC126773.6, CAMTA1, TIMM10, DDR1, DOP1A, SOCS7, ENSG00000231840, ENSG00000234476, NDUFC2-KCTD14, AC125494.1, TLE4, LMNA, LINC02552, MBD1, SIK3,
ZNF276, OPA1, KCNAB2, UNC50, IGLV6-57, CHMP4B, CISD2, SNX1, TPM1, ENSG00000272921, YIPF2, KDM8, CLDN1, HNRNPUL1, LIMD1, NR2F1-AS1, EEF1A2, PPP6C, TBC1D3P7, THAP7-AS1, CCDC82, LRPPRC, LOC124902453, ENSG00000274760, METTL9,
M6PR, IL20RB, KANSL1, ENSG00000272741, POLR3C, KICS2, ASPM, NSUN4, STMN3, ENSG00000226819, TMEM263, ADSL, LYN, ENSG00000224896, GGCTP1, GPR108, TTC27, ENSG00000277830, SCAND1, EXOSC3, PRMT5-DT, OLFM1, HHEX, ENSG00000239911, ENSG00000162840,
ATOX1, LINC02118, ZCCHC17, RNU6-883P, ST3GAL2, ALCAM, KIF1B, ENSG00000188365, ENSG00000256164, ARRDC2, AL132801.1, ZFX-AS1, IDH3B, TMA16, AC008897.2, NOL12, AGGF1, ZNF674, AC007250.1, RNF43, TNRC6B, NOG, GCAWKR, ENSG00000280400, LSM7,
IFNAR1, ENSG00000279140, NTMT1, VXN, ANXA2R, PRAME-AS, EP400P1, FBXL9P, BPTF, AL360268.1, AC108868.2, ENSG00000272617, NFAT5, RPS21, SERPINB1, VPS29, NBN, SPOCD1, MIX23, SNORD55, CUEDC1, MZT1, KATNBL1, PLA2G6, AC099524.1,
SLC9A7, NTRAS, TERF1, RAVER1, NDUFV3, ENSG00000279742, CLUH, COX7A2, TTC31, BCKDK, ANAPC1, FAAP24, PIGK, LINC00957, ENSG00000273297, ENSG00000224366, INTS8, MAP2K3, ENSG00000249069, RARA, ENSG00000279086, CSDE1, CARD19, SRRM3, B4GALNT1,
SLC8B1, ENSG00000280277, TINAGL1, RBM15, IFRD2, AC242426.2, AC090791.1, GOSR2, FASTKD5, MEAK7, SERPINH1, EOLA2-DT, MRNIP-DT, C1orf167, EI24, ERRFI1, SLC4A5, AC010319.5, METTL16, DPEP1, Z97653.1, ZNF808, RNF19A, ENSG00000238045, LRP10,
TIGD1, AC098934.4, MRPL21, CNIH1, ENSG00000204709, ARFRP1, PLEKHG5, SPC24, SGPP1, ADPRHL1, MAPKAPK3, ZSCAN30, YARS1, SPINT2, RPS4X, ULK4, RAD50, TPRKB, SLF1, AC022098.2, PDE6D, FGD6, JRK, ENSG00000196295, FSTL3,
TIGD4, AC003102.1, VTRNA2-1, ABHD12, CFAP276, CFAP263, RBM14-RBM4, ASB6, BGLAP, AC009950.1, AP000347.2, PTPN14, PARP16, AIDA, ENSG00000245552, ENSG00000228432, UQCRC1, GGA3, GAD1, ERLEC1, PRKCSH, CSRNP2, GPR162, AGPAT2, ENSG00000260057,
TMCO1, GON4L, OTULIN, BCL2L2-PABPN1, ERI2, KIF2C, STX10, ZNF593, WNT2B, STC2, ZMIZ1-AS1, ENSG00000258017, H4C8, LUCAT1, SSBP2, NUFIP2, TRIAP1, RNU7-194P, FGGY, UBE3B, METTL26, RAB21, ERCC1, DHTKD1, AL009181.1,
RHOBTB3, PPP3R1, CYP11A1, ENSG00000228288, U2AF2, GNAI3, POLR1HASP, ENSG00000236352, TAPBP, ELL3, TBCD, ATP1B3, GUSBP1, KCNH6, CROCCP2, AC100793.2, APOO, SEMA4B, TAB1, SNORD54, TESMIN, KLHDC4, SIN3B, ENSG00000225675, PEX11G,
CD8A, HCG20, ISG20L2, TOMM7, LETMD1, ISY1, ENSG00000277602, NDUFAF6, ST20-MTHFS, GPR35, RTL9, GIMAP1-GIMAP5, PIERCE1, GATAD2A, GPD1L, ARHGAP11B-DT, AL138762.1, PPP2R5A, PTP4A2, ENSG00000223546, CD80, YWHAG, AL353708.3, SRP14, PITPNM3,
ENSG00000279306, POLR2M, RNF130, HIBCH, NIPSNAP2, PARP6, FRG1, SPG11, KPNA6, KANK3, SEC14L1, ZNF169, GLUD1P3, AC093512.1, PYGO2, DHCR7, CABIN1, ENSG00000258691, TLX3, RP1L1, REXO1, TGM5, LINC02800, RPSAP31, THAP7,
RPLP1, NUDT6, BAIAP2L1, AC134312.6, PMS1, INO80E, TSNARE1, ENTPD3-AS1, SAMD14, RHOQ, CERCAM, TDRD3, PIKFYVE, HOXA10-HOXA9, SLC25A38, MRPL30, TEX2, COQ10A, AC005523.1, RUSF1-DT, SMARCC2, MLF2, PDS5A, CPAMD8, PPT1,
PRKCE, SDCBP2, GLUD1P2, ASNSD1, DPP3, DDX41, UQCR10, ARID5A, VPS4A, SNHG11, DDI2, CHDH, CRBN, ARMC12, ENSG00000264545, LTAP1, COL16A1, HSPA2-AS1, AC131235.3, STOML2, CITED2, UBE2E3, PCNX4-DT, LDLR, CDKN2C,
HMMR, AL732314.6, DOCK7, MZT2A, TMEM245, ZNF585B, MIR3193, KLHDC8B, BRD9P1, TDG, ENSG00000177418, ENSG00000256007, ANAPC11, ALG1, ENSG00000241146, DDX23, AC093620.1, UBE2Z, ZMYM4, CDIPT, UMPS, MRPL11, GPR160, MED10, ENSG00000280671,
GMCL1, ENSG00000235021, SIRAL2, RRP36, VTRNA1-2, LOC124903629, RPF2, PYGL, PHOSPHO1, RAB7A, AL731577.2, ENSG00000258658, ATL2, AC127002.2, RNU4-1, PIK3IP1, AC016405.2, FNDC5, LY6G5C, SCAND3-AS1, CTDSPL, ILF3, ENSG00000248092, OMA1, ENSG00000259595,
ATF6, AP001432.1, TEX14, YARS2, LINC02352, TOPBP1, TBCEL, MT-RNR2, MREG, SMG1P1, FBXO32, RNY3P11, IFTAP, PSMC3, DPCD, POLR2D, EXD2, NDUFB6, MIR1538, RFC2, FAM151B-DT, GORAB-AS1, GOSR1, ENSG00000231170, MRPL27,
CNPY2, ENSG00000253172, KLHL20, LOC100289230, LAPTM4A, SPCS1, PCGF2, TMEM39A, ENSG00000278922, MYO15B, AC008569.1, ENSG00000250634, ATP13A4, SLC39A3, PCDHGB7, RALY, RUBCNL, BRI3BP, TAF1C, ENSG00000282827, EXOC6B, ENSG00000234494, BROX, ENSG00000260927, ENSG00000245526,
CRYZ, ARL6IP4, SNAPIN, GLRX2, FBXL6, MRM2, ZKSCAN1, COPS6, MORN4, RASGRP3, CCDC142, ACOT2, RAPH1, TRAV41, GPN1, DNER, SCIRT, ST3GAL4, STT3B, ENSG00000267519, MFSD11, UBE2F-SCLY, LINC00165, STIP1, NICN1,
SPIN2B, GSTO1, SLC39A11, MNT, METTL13, GPATCH4, H2BC11, DIAPH1, ENSG00000217801, CHD1L, MPLKIP, USP40, ENSG00000188002, ENSG00000224321, ENSG00000264300, GTPBP3, LRRC28, ENSG00000277653, CTNNB1, LDLRAP1, PRKCH, ING3, ENSG00000228624, INTS1, IFT38,
LSM8, CCDC83, ITPR3, RARG, PSAP, UBE2L3, HSD17B14, TRIM2, CCDC162P, AC015712.1, AC003991.1, ENSG00000197943, RHEBL1, RBMS3, VTRNA1-3, VPS53, CEACAM1, ENSG00000279610, EIF6, ZNF770, CDKL4, IMPG1, SPRED2, AL691482.3, PARP3,
SLC35B1, ENSG00000260352, SLC36A1, SIRT7, EIF3F, PEX13, MYOM3, NANS, TRGV1, RIC8B, LINC02289, MB, ZBTB45, SH3GL1, TSEN2, TMEM9B, SNHG20, BMP6, CHD1, ENSG00000267278, ZNHIT6, STXBP3, NUP210P1, H2AC20, TRPV2,
CYC1, ZNF789, PCBP4, SF3A2, ITPR1, L3HYPDH, PITX1, NDUFS4, RPL27A, OOSP1P1, TRAPPC6B, BCL2L12, SOCS2, MRPL38, TUBA1B, SHARPIN, RUVBL1, TLR6, PHYH, ACOX3, GRAMD1C, CIAO2B, UBTD1, GRPEL2, CEP85,
GATAD1, ARHGEF1, WDR13, ZNF491, EXOC2, HIF1A, LOC124905119, EIF3J-DT, LRRC8A, MKRN1, CSTPP1, OSBPL1A, TTC24, ENSG00000250762, AC112907.1, FASTKD4, ESYT1, LDB1, ZNF354A, IGHMBP2, ISG20, ADAMTS6, DEFB1, NAPA, ARHGAP24,
GOT2, MAPK7, CCDC12, FRG1HP, RCBTB2, EMC3, TGDS, RASAL2-AS1, ENSG00000228340, AL139412.1, ENSG00000267475, SEZ6L2, ACVR1, AGO2, RAG1, MADCAM1, ZKSCAN8, LARP4, ZNF684, CYB5R4, PLK2, FBN1-DT, YWHAE, C7orf25, RFX2,
ENSG00000176659, SHKBP1, FAF1, CCDC9B, ZDHHC7, CLP1, MICA, RPL22, OSR2, LINC02418, MIR1238, MT-ND4L, KDM1A, AL669970.2, FANCL, ZNF767P, UNC93B1, DUS2, NDUFS3, FAM120AOS, EHD4, CWC15, KLC2, SHC4, LAMA2,
ENSG00000203321, ENSG00000254860, RCC1, LOC105372295, CDCA8, PEX10, MKRN2, GPRC5B, PRAME, JOSD1, DTD2, HAAO, DOHH, TMEM266, SH3BP1, ABHD14A, LGI4, MED15, PLCG1, ENSG00000228327, PCGF1, AC103724.3, NOL10, AL357314.1, SLK,
RPS24, PIGS, HINT2, ENSG00000274605, TECPR2, POLG, STK32C, L3MBTL1, TSHR, ENSG00000268061, DDIT4, ENSG00000273674, CCDC192, KLHL30, SBDS, C5AR1, TUFT1, PRXL2B, HTD2, SRCAP, CSGALNACT2, SCAMP4, LINC02518, SACK1D, MIR4519,
FAM227B, NDST1, FDX2, ATP13A1, SNRNP27, ZFAND1, CEP55, ERBB2, HERPUD2-AS1, LINC02944, ADAMTS7P4, NOL3, LRP12, LINC00466, MTCL2, IL18R1, PARAIL, SBF2, FBRS, CTU1, PUS7L, BTBD18, EFCAB12, HIKESHI, COX16,
AC124276.1, LTB4R2, PER1, ENSG00000258311, MC1R, ENSG00000266891, OTUB1, EIF2B5, HM13, ABR, AKT1, TCF3, AP3M2, IRAK4, PRDM11, RANBP6, ENSG00000226239, ALG13, PGP, RTEL1, DPP8, H2BC17, EVL, INTS6-AS1, CFAP157,
SETDB1, TRMT1L, SLC35H1, VRTN, METTL25B, SLC14A1, BRD4, HAX1, ENSG00000236318, AP3S2, PTEN, WDR11-DT, MTX1, PPP4R3A, H2BC6, ENSG00000248821, TRIM28, RGS6, NOXA1, BATF3, IDE, ENSG00000264772, TRIM38, SEC24A, SCARNA16,
WDR83OS, ARRB2, NCOR1, PLSCR3, ENSG00000227790, RPS3A, SLMAP, RNF149, SRI, AURKAIP1, CCNC, SLC25A40, SNX18, ENSG00000243491, RNU6-800P, AC083843.2, SNRNP35, THAP2, LPIN2, GSAP, ZNF460, VWA8-AS1, MOGS, CDK9, PRDM16,
NEU3, ACAP2, CFD, AQP3, LRP8, TMEM138, ENSG00000248538, GMPR2, TMEM184A, CARS1, EPDR1, IPO4, TXNDC17, TSG101, CCDC88C, GFI1B, NIN, ATOH8, C5AR2, OTULIN-DT, PGAP4, DOLK, UPK3B, FLRT3, MRRF,
SCD, TTI2, NTAN1, PCDH10, HS1BP3, MOB4, HOXA6, SULT6B1, RALGAPB, C15orf40, ENSG00000268858, YKT6, HMGN1P33, TIPRL, NKTR, ZBTB33, TMEM94, ARAP3, ENSG00000245910, ENSG00000276609, ENSG00000268279, EFNA4-EFNA3, RPTOR, KANSL3, STAG2,
TEX261, DROSHA, ZNF596, IFI6, NEDD1, OCEL1, AC134772.1, MRPL17, POLR3K, NDUFAF3, AC254633.1, S100PBP, LRRC27, MRPL54, SLC9D1, LOC124903031, SDK2, AP001160.3, RDH10-AS1, MBD6, SLC22A4, MISFA, ENSG00000259712, Z82244.2, PSMA6,
KLRG1, RNF6, TSFM, ENSG00000163156, ZNF384, LASP1, TOR1A, ENSG00000225506, ZNF579, GTPBP2, SLC38A2-AS1, FHIP1B, AC007100.1, TMEM63A, PSMD1, CYP1B1, MT-ND1, AL627171.1, MRPL4, PRPF38A, PHACTR4, TIMP1, BCL2L2, POLD4, CALHM3,
GRIA4, DMAC2, SETD3, RNU1-38P, CDC42, DNAAF4-CCPG1, ARTN, PCDHB2, NR2F2-AS1, CFAP69, CAMK2G, TIPE2, SVOP, CSPP1, TXNDC12, ASTL, USP24, RPS10, MFGE8, TREX1, LEO1, AMN1-AS1, ENSG00000280571, TFEB, ENTPD6,
RNU6-696P, AL365436.2, CD151, SRCIN1, COMMD2, ENSG00000245330, SCRN2, AC005696.1, MIR22HG, ATF6-DT, TIPARP, ENSG00000258325, TUSC2, PSMD4, NCAPG2, AC005785.1, LINC01011, MMRN1, SMIM12, KCTD5, LOC101929408, ENSG00000283263, SNAPC4, MIR4515, ENSG00000259235,
SNRPB2, KIF27, ADGRG1, HDAC7, LAMC1, AC018761.2, PCED1B, SF3B6, AL591222.1, DPY19L4, AKAP8, NANOS3, AC133550.3, CCDC159, CHST15, IGLV1-51, APOLD1, HCCS-DT, LINC03014, ZNF213-AS1, ENSG00000228801, TTPAL, C19orf25, SERPINE2, ENSG00000280161,
ENSG00000124593, TMEM208, CPVL, RAB5IF, TRMT61A, HMGN4, ENSG00000223745, MAP3K5, DUSP13B, AC004054.1, MBD3, MGLL, CCDC88C-DT, ZNF235, DPH7, CA13, MAPK6, BRD3OS, ENSG00000276718, RBM4B, CYP51A1-AS1, ENSG00000263017, RIOX1, ACKR3, AGBL5-AS1,
RNU4-41P, ZNF250, NCBP2L, ENSG00000186301, ADSS1, PDCD10, ARFGAP2, DYRK2, AC009093.4, KIAA0930, WDR93, ANKS6, SNHG17, ENSG00000213228, SH2D5, TCEANC2, KRT7-AS, NR6A1, MIR759, CTDSPL2, AP1G2, EFNA4, TRIDDENT, PCMTD1, RNA5SP18,
BASP1, GEMIN7, RAD51-AS1, NOL11, AP003419.3, AAMDC, MIR194-2HG, MIF4GD-DT, PTCD2, MAIP1, AL357033.3, CCDC125, CFAP65, HSD17B8, H2AC10P, PCBP2, ENSG00000272162, EIF4ENIF1, RAB35, MIR7-3, ZNF394, PIK3C2B, SCNN1A, VPS72, MAP4K4,
DTWD1, ZSCAN16, H4C2, DAND5, RBM18, MXI1, SLC9A1, AC015967.1, RASD1, DGKA, BNIP1, ZNF343, C16orf86, C3orf36, NDC80, FBN1, AC068205.2, YJU2, TFPT, GTF3C5, HARS2, GRHPR, RHOV, PDXK, TMEM14B,
BHLHE40-AS1, SENP3, SCP2, PALLD, EMC4, FIBCD1, INTS15, ARHGAP18, CDKL3, ENSG00000258711, SAMD10, PALM, RN7SL525P, TMEM30A-DT, WWOX, MIR1289-1, SNORD13, MIR7155, LINC01600, RRS1, ENSG00000241456, ENSG00000262879, EMC1, ELMOD3, PTAFR,
RPL7A, SCYL1, ENSG00000280331, STX16-NPEPL1, POU6F1, ENSG00000260285, ABCB8, NOB1, ACTB, MRPS17, LOC101927410, TSR3, INTS6, FBXL16, LINC02733, RAB37, DNAAF19, CORO1C, SPOUT1, ENSG00000198948, BLCAP, PRIM2, VAPA, ANP32E, H2BC21,
HCCS, TENT2, TJP3, PRKRIP1, CCDC57, TMEM242, EPS8L1, STK3, KBTBD6, ANXA1, STXBP1, PRSS51, AC026785.3, TRIM45, BUB3, MIR3189, MAP3K14, FGF8, FMNL2, KARS1, MIR760, ENSG00000258999, ENSG00000227398, LFNG, FGF9,
ATP5F1D, TSEN15, CFAP141, ENSG00000205622, NUCB1, TEDC2-AS1, LPCAT1, DNAAF3, NSD3, ZNF219, CEP170, DOCK7-DT, KALRN, SMG7, GNPTG, DOK4, ORC6, ACSS2, ENSG00000260702, AF124730.1, AC020910.5, TEDC1, JMJD8, GNA15-DT, TOMM6,
TRIB3, HADHA, SCARNA2, ENSG00000278144, IER3IP1, PRMT5, ALG10B, SMG6, NES, AL162258.2, NEDD4L, FBXW5, CFLAR-AS1, ZNF416, WDR70, ENSG00000259003, E4F1, EID2, GPN3, IKBKG, EXOC3L1, OTUD7B, VARS2, DHH-AS1, NUS1,
SLC60A1, PPHLN1, SH3TC1, SNIP1, PBK, DDIAS, H2BC18, BTF3L4, MRPS18C, ANKRD24, SERPINI1, DNLZ, NOC3L, RAB14, ALDOA, AHRR, TUBA1C, GTF2A2, ENSG00000239899, PHYHIP, PNPO, BOLA1, ZNF696, DDX39B, MIR567,
H3P3, SQSTM1, LGALSL, MED27, PSMB3, CDK5RAP2, ZFP64, LIPT2-AS1, ESF1, RNASEK, AC015936.2, RAPGEF6, PHTF2, DMAP1, MAPRE1, RNU6-1309P, SMCO4, INHBE, SF3A3, TRBV14, ENSG00000260342, MTERF4, ANXA2, ENSG00000262660, POLD3,
PDGFRB, RNF144B, GLI3, CELSR2, EOLA2, AL049840.4, MT-CO1, AC008406.3, COTL1, RPN2, HADHB, AL022157.1, TYW1B, ENSG00000280177, GNL3, VPS35L, PMS2P3, ENSG00000273432, ZNF221, PCAT7, ENSG00000280987, NGDN, EFTUD2, ZBTB34, TNS2,
ENSG00000283162, PIGU, PLEKHM3, NABP2, ABCA15P, RIPK1, CUL9, ZNF768, FZD1, REEP5, CCN2, ENSG00000267188, ENSG00000169093, HSPA2, SPHK2, YWHAZ, POLR1H, AC007950.2, IKBKE, IFT74, SRRM1, PDHX, PGLS-DT, ACOT13, TRCR1,
NCOA3, ENSG00000234784, TMX4, ZNF484, LINC02901, DST, LTK, MMS19, AC106874.1, RNU6-841P, ZFYVE1, REC8, ZNF318, MVP, ENSG00000137843, DHRS12, USP2, RANBP2, MLEC, RN7SL145P, ENSG00000226840, LOC101926907, SAMD12, OGA, GTF2IP12,
PRLR, TPRG1, ENSG00000263370, LMLN, AL121890.5, TNFRSF10B, DRC12, PCDHGA10, TRMT61B, INO80B-WBP1, SUGCT, AC004908.2, AC079447.1, TBC1D4, PIGO, DBIL5P, PMFBP1, DRAP1, RELT, EFNA1, AC009403.2, FBXO34-AS1, TGFB3, WARS1, RBIS,
ELP6, CSKMT, CHMP4C, MIF4GD, C19orf33, PHC1, TAF13, KIRREL3, PRR14, ENSG00000272172, NR3C1, FGFR1OP2, LINC02026, TM2D2, RTF2, AC067930.1, SPTB, PSMD11, SNX8, ZNF280C, FAM199X, C11orf98, BAD, SLC22A11, LOC127814295,
PHF7, SLC44A1, AC068418.1, ENSG00000234535, BAIAP2, ZNF165, GTF2IRD1P1, ADNP, SMIM14-DT, VAMP1, FNTB, SIAH1, TBP, ZNF260, SLC25A10, AC011445.2, RPGR, RPRD1A, HCG27, ATN1, RGS14, YWHAB, EPOR, CNOT7, IMMT,
PMPCB, RNU7-140P, INTS12, THUMPD3, CUL2, PFN2, TYW3, RPL32P3, TGS1, GFOD1, CHCHD6, SREBF1, PIGB, CCDC138, ENSG00000279473, ZDHHC4, ENSG00000272645, LGR6, PLA2G4D, KDM2A, RTCB, COL27A1, MKRN3, ENSG00000231747, ENSG00000203546,
PTPN11, AC018926.2, KCNJ11, AIRIM, PCMTD2, TBL3, LIX1L, RDH13, STX18-AS1, CDK12, ENSG00000252410, BICD1, ADGRE2, BCS1L, TAF11, NCOA5, SNRPA1-DT, DEPDC1, TRAF3IP2-AS1, SMTN, FAHD2A, KIAA0753, CENPT, PKD2, TAB3,
EIF1B, ENSG00000120341, FADS2, CCDC92B, SWI5, AC093904.1, CTR9, TNIK, AKR1B1, RAB27A, SSU72-AS1, SLC45A4, DHRS4L1, RAD1, DHX9, RRP15, ZC3HC1, ENSG00000274798, AP003419.2, HROB, ENSG00000267395, ENSG00000239944, LINC01451, STAB1, ENGASE,
SOX13, FAM216A, SRFBP1, RN7SL688P, TMEM101, HEXIM2, PJA2, TUSC1, CDC16, ENSG00000267760, CELF1, GATA6-AS1, INTS10, ELN, NQO1-AS1, CSPG5, TNFRSF10C, FRS2, IGDCC4, ENSG00000268750, NBEAL2, TMEM8B, EDN1, TACO1, STOX1,
USH1C, RGL2, CAMLG, MEGF8, GFOD3P, WDR31, AC069213.1, AC005972.1, SNHG4, IBA57-DT, CDC42EP1, ENSG00000229167, ENSG00000244573, THSD4, IREB2, ITGB3BP, KIAA1191, ENSG00000257488, HERC5, ZNRF1, AL139246.4, UTS2B, LOC124900414, SNORA57, FXYD5,
ENSG00000261459, MMACHC, ATP8B1-AS1, HIGD1A, CHORDC1, RNF139-DT, STRIP2, CLEC16A, MAT2B, PGAP2, PIEZO1, ACP2, ENSG00000258957, ATG2A, KDM4C, FRMD3, PSMB9, UNC5B, THOC6, ENSG00000272762, ARPC1A, AL451069.2, RNU4ATAC18P, SNORA13, AL162595.2,
HYCC1, SAR1A, RNF187, TOR3A, CFL1, RN7SL736P, UQCC6, AP000769.2, AC137590.2, GMIP, ENSG00000254363, VWC2L, LOC101927344, EXOSC6, BORCS8, PLEC, AC010198.1, DNAJC27-AS1, ALDH7A1, BMS1, SPRYD4, WDR36, CFAP119, GGA1
